decreased cerebral infarction size
Mus musculus (genes given as human orthologs), Harmonizome dataset MPO Gene-Phenotype Associations

decreased size of necrotic area of the cerebrum resulting from a sudden insufficiency of arterial or venous blood supply (Mammalian Phenotype Ontology, MP_0006058)

Link: http://www.informatics.jax.org/searches/Phat.cgi?id=MP:0006058
Set type: phenotype
Association: gene-phenotype associations from phenotyping studies of knockout mice
Measurement: association by various assays depending on phenotype

Genes (29):
- ADORA2A (adenosine A2a receptor)
- APOE (apolipoprotein E)
- C3 (complement C3)
- CD40 (CD40 molecule)
- CD40LG (CD40 ligand)
- CX3CL1 (C-X3-C motif chemokine ligand 1)
- DAPK1 (death associated protein kinase 1)
- EGR1 (early growth response 1)
- F11 (coagulation factor XI)
- F12 (coagulation factor XII)
- FOLH1 (folate hydrolase 1)
- GPX3 (glutathione peroxidase 3)
- HERPUD1 (homocysteine inducible ER protein with ubiquitin like domain 1)
- IL18 (interleukin 18)
- ITGAM (integrin subunit alpha M)
- NBEAL2 (neurobeachin like 2)
- NOS1 (nitric oxide synthase 1)
- NOS2 (nitric oxide synthase 2)
- NOX4 (NADPH oxidase 4)
- OLFM1 (olfactomedin 1)
- PLA2G4A (phospholipase A2 group IVA)
- PLAT (plasminogen activator, tissue type)
- PLD1 (phospholipase D1)
- PPIF (peptidylprolyl isomerase F)
- PTGS2 (prostaglandin-endoperoxide synthase 2)
- STIM2 (stromal interaction molecule 2)
- TLR2 (toll like receptor 2)
- TLR4 (toll like receptor 4)
- UCP2 (uncoupling protein 2)
